microRNA set: Glycerophospholipid metabolism
Species: Rattus norvegicus
Database: miEAA, KEGG mature

microRNAs (2):
rno-miR-214-3p rno-miR-138-5p
